Organism: Homo sapiens
Source: miEAA, NPInter mature

microRNAs (12):
- hsa-miR-10b-3p
- hsa-miR-145-3p
- hsa-miR-296-3p
- hsa-miR-30a-3p
- hsa-miR-30b-3p
- hsa-miR-30c-1-3p
- hsa-miR-30d-3p
- hsa-miR-30e-3p
- hsa-miR-4303
- hsa-miR-4313
- hsa-miR-505-3p
- hsa-miR-609

microRNA set: SNORA11
